# PRDM4 (PR/SET domain 4)

Organism: Homo sapiens
Source: ChEA3 tissue library, liver
Content: genes co-expressed with the factor in samples of this tissue

Co-expressed genes (300):
SLC38A1, FAM53C, SLC71A2, EIF4G2, TP53BP1, RTL6, DYNC1H1, GTF3C4, BICD1, YEATS2, EXOC6B, GALNT7, TANC2, RAB11FIP5, MEAK7, ELF4, SCRN1, ZNF286A, CSNK2A1, SPTLC1, FBXW8, ADAM17, CAMSAP1, KCTD10, MTHFD1L,
CCDC6, CSNK1A1, ZNF629, RCC2, KDM5B, SPIN1, ZNF827, ADO, PABPC4, TRERF1, RNF145, ABL1, STX6, POLR3D, DRAM1, RABGAP1, LUZP1, AP2B1, NCS1, SH3PXD2B, TULP3, MARVELD1, YWHAQ, DYRK2, SEPTIN2,
ZMYM4, CTTNBP2NL, ZNF71, USP22, YKT6, DHX57, GPR107, CHD3, UBXN7, CAMSAP2, FAM168B, TNPO1, GLG1, UBE2Z, CBX1, KIAA0753, TRIM32, PXN, ESYT2, SRGAP2, KPNA6, CCDC102A, KDM1A, C22orf23, ANKIB1,
FBXL19, TPBG, KIRREL1, PTPN1, ZSCAN20, NIBAN2, PTPN14, ATP10D, VEZF1, RHOBTB2, IQGAP1, CTD-2331H12.8, BNC2, TMEM43, NSMAF, PIEZO1, TRIO, FGD1, ZNF532, TCTN2, LARP6, YAP1, MB21D2, PFN2, MEIS3,
PRKCI, RAP1GAP2, BTBD3, MAP4, YBX3, NLGN2, ZBTB4, GNA12, SPTAN1, SENP3, AMMECR1L, CIZ1, SYDE1, VPS35, ZFR, POLR2B, TMEM184B, OGFRL1, PPP4R1, AP3B1, PAM, CTNNA1, EEF2, ZBED4, GSK3B,
PLEKHA2, PRKD3, CTC-281F24.5, ZKSCAN2, MFAP3, FOXC1, SLC25A24, LSM11, LIMA1, COPG2, MEX3C, RBM15B, CFAP184, TLK2, RECQL, COLGALT1, CHPF2, MAP1B, ANKRD52, ZNF845, SPTY2D1, RIPOR1, KCNG1, STC2, SAMTOR,
LRP8, DNAJC18, DBN1, KDM4A, BBS12, PARP4, ABL2, KPNB1, ARHGEF10, CSRNP2, CSNK1G1, ZNF699, ARMC9, FLNA, BICD2, DLG3, RBMS2, TMEM132A, ADAM10, DESI2, RC3H2, HMGXB3, CSDE1, CACNB3, MICALL1,
LRRC49, C5orf34, KLHL11, WASF2, LIMK1, AGAP1, DOCK1, MORF4L1, GNB1, KHDRBS1, SMARCA5, AKAP10, ADSS2, MINAR1, MAP9, WDR47, CDYL, RP11-686D22.7, CDR2L, STK24, LZTS2, HOXA1, CBL, ITPRIPL2, ODF2,
MEIS3P1, RASSF8, OXSR1, ARMCX2, HNRNPK, SLC7A1, ZDHHC7, NAF1, SPATS2, TENM3, P3H3, MPZL1, EDRF1, DLG5, ZNF607, JHY, FLII, RP11-382A20.3, GOLGA2P10, RAB35, KIAA1549, CEP170, VLDLR, TEAD1, HNRNPU,
DCTN5, GARS1, FKBP10, PDCL, CHD8, PYGO1, BCAR3, ANKLE2, MXRA7, CAND1, UNC119B, HDLBP, MAML2, PTPN9, RIMKLB, SMARCAL1, PLCB3, PUM1, ZNF317, MAPKAP1, CDC42EP3, SNX12, CNOT6, RCOR1, CAPRIN1,
RPL6, GPX8, MLLT11, RAB23, SLC39A10, DDB1, EIF4H, KIF5B, EPN2, ANKFY1, YLPM1, SPINDOC, CDKN2B, G3BP2, KCTD16, TGFBRAP1, NUP188, ITGAV, SERPINH1, RGP1, GPR176, LAYN, DCAF7, RPLP0, XXYLT1,
BDNF, BRD3OS, PTPDC1, SLC9A1, NSD3, MED27, SET, AC090094.1, TRAF3, VPS37B, IMPDH1, EEF1G, FBXW11, PACS1, PRAG1, NCKAP1, TINCR, MICB, CRISPLD1, PLXNA1, UBASH3B, ABR, ZNF304, ZBED5, PIP5K1A
